# histone H3K4me1 reader activity

Organism: Mus musculus
Source: Gene Ontology annotations
Aspect: molecular function
Evidence codes: IEA electronic annotation; ISS sequence or structural similarity

A histone reader that recognizes a histone H3 monomethylated at lysine 4.

Genes annotated directly (1):
- Wdr5 (WD repeat domain 5): enables, ISS; IEA

Identifier: GO:0140109
Parent terms: is a histone H3 reader activity
